DYNLL1-AS1
Homo sapiens, miEAA, NPInter mature

microRNAs (15):
hsa-miR-1224-3p, hsa-miR-136-3p, hsa-miR-139-3p, hsa-miR-212-5p, hsa-miR-217-5p, hsa-miR-33a-3p, hsa-miR-33b-3p, hsa-miR-378a-5p, hsa-miR-378c, hsa-miR-378i, hsa-miR-485-3p, hsa-miR-486-3p, hsa-miR-490-3p, hsa-miR-582-3p, hsa-miR-6884-5p
